Gene set: Fetal Development-L2-Thymus-Stromal Cells
Species: Homo sapiens
Database: Enrichr library Azimuth 2023
Set type: marker genes of a cell type
Resource: https://azimuth.hubmapconsortium.org/

Genes (9):
THBS2, ISLR, CD5, IKZF1, COL1A1, CCR9, DCN, RP11-94L15.2, CD3E
